deoxynucleoside phosphate kinase activity, ATP as phosphate donor
Canis lupus familiaris, Gene Ontology annotations

Catalysis of the reaction: a 2'-deoxyribonucleoside 5'-phosphate + ATP = a 2'-deoxyribonucleoside 5'-diphosphate + ADP.

Identifier: GO:0047507
Parent terms: is a phosphotransferase activity, phosphate group as acceptor; is a nucleobase-containing compound kinase activity
Child terms with annotated genes: dTMP kinase activity (2); dCMP kinase activity (3)
Aspect: molecular function
Evidence codes: IBA biological aspect of ancestor

Genes annotated directly (1):
- CMPK2 (cytidine/uridine monophosphate kinase 2): enables, IBA

Further genes annotated to more specific terms (4):
CMPK1, DTYMK, AK8, AK7
